# 516 min post first-cleavage Ce

Organism: Caenorhabditis elegans
Source: WormBase development annotations

The time period encompassing the 516th minute post first cleavage at 20 Centigrade with respect to Sulston's lineage tree.

Genes expressed at this stage: WBPaper00040986 (56):
- myrf-2 (Myelin regulatory factor homolog 2, N-terminal)
- ceh-43 (Homeobox domain-containing protein;Homeobox protein ceh-43)
- lin-26 (Transcription factor lin-26)
- mab-5 (Homeobox protein mab-5)
- egl-5 (Homeobox protein egl-5)
- ttx-3 (LIM/homeobox protein ttx-3)
- nfyb-1 (Nuclear transcription factor Y subunit nfyb-1)
- R144.3 (C2H2-type domain-containing protein)
- ceh-16 (Homeobox protein engrailed-like ceh-16)
- ges-1 (Gut esterase 1)
- F21D5.9 (C2H2-type domain-containing protein)
- glp-1 (glp-1/Notch intracellular domain)
- rbm-26 (C3H1-type domain-containing protein;RRM domain-containing protein)
- elt-6 (Transcription factor elt-6)
- saeg-2 (Suppressor of activated egl-4 protein 2)
- ceh-41 (Homeobox domain-containing protein)
- tbx-8 (T-box transcription factor tbx-8)
- dsl-1 (Delta-like protein dsl-1)
- tps-2 (Alpha,alpha-trehalose-phosphate synthase;Trehalose-6-phosphate phosphatase C-terminal domain-containing protein)
- die-1 (C2H2-type domain-containing protein)
- mnm-2 (Zinc finger protein mnm-2)
- moe-3 (CCCH-type zinc finger protein moe-3)
- dhhc-10 (Palmitoyltransferase)
- pal-1 (Homeobox protein pal-1)
- rad-54.L2 (Helicase ARIP4;Helicase ATP-binding domain-containing protein)
- nhr-68 (NR LBD domain-containing protein;Nuclear hormone receptor family member nhr-68)
- cdc-5L (Cell division cycle 5-like protein)
- nhr-171 (Nuclear receptor domain-containing protein)
- ceh-21 (Homeobox protein ceh-21)
- attf-4 (AT hook-containing protein attf-4)
- ama-1 (DNA-directed RNA polymerase II subunit RPB1)
- elt-1 (GATA-type domain-containing protein;Transcription factor elt-1)
- nhr-69 (Nuclear hormone receptor family member nhr-69)
- lsy-27 (Zinc finger protein lsy-27)
- pha-4 (Defective pharyngeal development protein 4)
- zip-8 (bZIP transcription factor 8)
- ceh-6 (Homeobox protein ceh-6)
- fkh-4 (Forkhead box protein fkh-4)
- swsn-7 (ARID domain-containing protein;SWI/SNF chromatin remodeling complex subunit swsn-7)
- C25D7.10 (TPT domain-containing protein)
- alr-1 (Homeobox ARX homolog alr-1)
- cep-1 (Transcription factor cep-1)
- eor-1 (C2H2-type domain-containing protein;Zinc finger protein)
- nhr-23 (Nuclear hormone receptor family member nhr-23)
- madf-10 (MADF domain-containing protein)
- gadr-1 (pseudo)
- sdz-28 (BTB domain-containing protein)
- lin-39 (Homeobox protein lin-39)
- egl-27 (Egg-laying defective protein 27;GATA-type domain-containing protein)
- pgp-3 (Multidrug resistance protein pgp-3)
- sup-37 (C2H2-type domain-containing protein)
- C50F7.5 (Basic proline-rich protein)
- cnd-1 (Neurogenic differentiation factor 1)
- nhr-49 (NR LBD domain-containing protein;Nuclear hormone receptor family member nhr-49)
- nhr-25 (Nuclear hormone receptor family member nhr-25)
- unc-130 (Forkhead box protein unc-130)

Identifier: WBls:0000627
Parent terms: is a occurrent; is a C. elegans life stage occurring during 2-fold embryo; part of 2-fold embryo Ce
